Organism: Homo sapiens
Source: Enrichr library Descartes Cell Types and Tissue 2021
Set type: marker genes of a cell type
Resource: https://descartes.brotmanbaty.org/bbi/human-gene-expression-during-development/

Genes (21):
- MADCAM1 (mucosal vascular addressin cell adhesion molecule 1)
- PKD1L1 (polycystin 1 like 1, transient receptor potential channel interacting)
- PRND (prion like protein doppel)
- APLNR (apelin receptor)
- APLN (apelin)
- SLC9C1 (solute carrier family 9 member C1)
- OPN5 (opsin 5)
- DYNLT5 (dynein light chain Tctex-type family member 5)
- BTNL9 (butyrophilin like 9)
- CD300LG (CD300 molecule like family member g)
- DLL4 (delta like canonical Notch ligand 4)
- C1QTNF9 (C1q and TNF related 9)
- ESM1 (endothelial cell specific molecule 1)
- CLRN1-AS1 (CLRN1 antisense RNA 1)
- QRFPR (pyroglutamylated RFamide peptide receptor)
- SELE (selectin E)
- GUCY1B2 (guanylate cyclase 1 soluble subunit beta 2 (pseudogene))
- CA4 (carbonic anhydrase 4)
- TMC1 (transmembrane channel like 1)
- MIR4454 (microRNA 4454)
- TM4SF18 (transmembrane 4 L six family member 18)

Set: Vascular endothelial cells in Heart
